# amino acid:sodium symporter activity

Organism: Canis lupus familiaris
Source: Gene Ontology annotations
Aspect: molecular function
Evidence codes: IEA electronic annotation

Enables the transfer of a solute or solutes from one side of a membrane to the other according to the reaction: amino acid(out) + Na+(out) = amino acid(in) + Na+(in).

Genes annotated directly: enables, IEA (9):
SLC38A2 SLC38A4 SLC6A1 SLC6A11 SLC6A14 SLC6A5 SLC6A6 SLC6A7 SLC6A9

Further genes annotated to more specific terms (12):
- SLC1A6 (solute carrier family 1 member 6)
- SLC6A13 (solute carrier family 6 member 13)
- SLC6A12 (solute carrier family 6 member 12)
- SLC1A7 (solute carrier family 1 member 7)
- SLC1A3 (solute carrier family 1 member 3)
- SLC1A2 (solute carrier family 1 member 2)
- SLC6A15 (solute carrier family 6 member 15)
- SLC38A7 (solute carrier family 38 member 7)
- SLC6A18 (solute carrier family 6 member 18)
- SLC1A1 (solute carrier family 1 member 1)
- SLC6A8 (solute carrier family 6 member 8)
- SLC6A20 (solute carrier family 6 member 20)

Identifier: GO:0005283
Synonyms: sodium/excitatory amino acid symporter activity; sodium:amino acid symporter activity
Parent terms: is a amino acid:monoatomic cation symporter activity; is a solute:sodium symporter activity
Child terms with annotated genes: neutral L-amino acid:sodium symporter activity (5); proline:sodium symporter activity (3); gamma-aminobutyric acid:sodium:chloride symporter activity (6); neutral, basic amino acid:sodium:chloride symporter activity (1); glutamate:sodium symporter activity (5); alanine:sodium symporter activity (2); neutral L-amino acid:sodium:chloride symporter activity (1)
